GO term: regulation of dendrite morphogenesis
Species: Macaca mulatta
Database: Gene Ontology annotations
Description: Any process that modulates the frequency, rate or extent of dendrite morphogenesis.
Identifier: GO:0048814
Parent terms: is a regulation of anatomical structure morphogenesis; is a regulation of dendrite development
Regulates: regulates dendrite morphogenesis
Child terms with annotated genes: negative regulation of dendrite morphogenesis (3); positive regulation of dendrite morphogenesis (13)
Aspect: biological process
Evidence codes: IBA biological aspect of ancestor; IEA electronic annotation

Genes annotated directly (1):
- NEDD4 (NEDD4 E3 ubiquitin protein ligase): involved in, IEA; IBA

Genes annotated directly: involved in, IBA (6):
- HECW1 (HECT, C2 and WW domain containing E3 ubiquitin protein ligase 1)
- KCTD12 (potassium channel tetramerization domain containing 12)
- NEDD4L (NEDD4 like E3 ubiquitin protein ligase)
- HECW2 (HECT, C2 and WW domain containing E3 ubiquitin protein ligase 2)
- LZTS1 (leucine zipper tumor suppressor 1)
- EFHC2 (EF-hand domain containing 2)

Genes annotated directly: involved in, IEA (4):
- TNIK (TRAF2 and NCK interacting kinase)
- RAP2A (RAP2A, member of RAS oncogene family)
- SARM1 (sterile alpha and TIR motif containing 1)
- SEMA4D (semaphorin 4D)

Further genes annotated to more specific terms (16):
ANKRD27, CAPRIN1, CAPRIN2, CUL7, CUX2, DBN1, DPYSL5, FBXW8, GORASP1, GPRASP3, OBSL1, PAFAH1B1, RAB21, RAPGEF2, RELN, SS18L1
